microRNA set: SESN3
Species: Homo sapiens
Database: miEAA, NPInter mature

microRNAs (109):
hsa-miR-1-3p, hsa-miR-106a-3p, hsa-miR-106b-3p, hsa-miR-1252-5p, hsa-miR-1262, hsa-miR-1278, hsa-miR-129-2-3p, hsa-miR-1303, hsa-miR-130a-3p, hsa-miR-133a-3p, hsa-miR-133b, hsa-miR-142-3p, hsa-miR-144-3p, hsa-miR-146a-3p, hsa-miR-146b-3p, hsa-miR-16-1-3p, hsa-miR-17-3p, hsa-miR-182-3p, hsa-miR-192-3p, hsa-miR-19a-3p, hsa-miR-19b-1-5p, hsa-miR-19b-2-5p, hsa-miR-200a-3p, hsa-miR-200b-3p, hsa-miR-2053,
hsa-miR-20a-3p, hsa-miR-20b-3p, hsa-miR-215-5p, hsa-miR-219a-2-3p, hsa-miR-222-3p, hsa-miR-23a-3p, hsa-miR-23b-3p, hsa-miR-25-3p, hsa-miR-28-3p, hsa-miR-302a-3p, hsa-miR-302b-3p, hsa-miR-302c-3p, hsa-miR-302d-3p, hsa-miR-3121-3p, hsa-miR-3123, hsa-miR-3148, hsa-miR-3152-3p, hsa-miR-3163, hsa-miR-3189-3p, hsa-miR-32-3p, hsa-miR-323a-3p, hsa-miR-337-3p, hsa-miR-33a-3p, hsa-miR-362-3p, hsa-miR-363-3p,
hsa-miR-367-3p, hsa-miR-372-3p, hsa-miR-373-3p, hsa-miR-409-3p, hsa-miR-425-3p, hsa-miR-4264, hsa-miR-4268, hsa-miR-4279, hsa-miR-4317, hsa-miR-4325, hsa-miR-4326, hsa-miR-450a-5p, hsa-miR-450b-3p, hsa-miR-455-3p, hsa-miR-466, hsa-miR-488-3p, hsa-miR-495-3p, hsa-miR-496, hsa-miR-497-3p, hsa-miR-499a-3p, hsa-miR-500b-5p, hsa-miR-502-3p, hsa-miR-507, hsa-miR-512-3p, hsa-miR-514a-3p,
hsa-miR-514b-3p, hsa-miR-518d-3p, hsa-miR-518e-3p, hsa-miR-518f-3p, hsa-miR-519a-3p, hsa-miR-519b-3p, hsa-miR-519c-3p, hsa-miR-519d-3p, hsa-miR-520b-3p, hsa-miR-520c-3p, hsa-miR-520d-3p, hsa-miR-520f-3p, hsa-miR-522-3p, hsa-miR-523-3p, hsa-miR-526a-5p, hsa-miR-526b-3p, hsa-miR-544a, hsa-miR-548d-3p, hsa-miR-548x-3p, hsa-miR-553, hsa-miR-557, hsa-miR-5688, hsa-miR-570-3p, hsa-miR-582-3p, hsa-miR-586,
hsa-miR-589-3p, hsa-miR-628-3p, hsa-miR-656-3p, hsa-miR-7-1-3p, hsa-miR-7-2-3p, hsa-miR-92a-1-5p, hsa-miR-92b-3p, hsa-miR-93-3p, hsa-miR-944
